CSGALNACT2 (Homo sapiens): relations recorded in MSigDB transcription factor motif sets

CSGALNACT2 has its expression controlled by ELK1; ETS1; ETV7; GABPA; GABPB1; GABPB2; TFDP1.